Organism: Homo sapiens
Source: ChIP-Atlas target genes
Method: ChIP-seq peaks within 1 kb of the transcription start site, averaged over public experiments; at most 1,000 genes are listed

Genes ranked by mean peak score (18):
- DEPP1 (DEPP autophagy regulator 1)
- NRL (neural retina leucine zipper)
- DCAF11 (DDB1 and CUL4 associated factor 11)
- PPFIBP2 (PPFIB scaffold protein 2)
- ING3 (inhibitor of growth family member 3)
- TBC1D10B (TBC1 domain family member 10B)
- MYL11 (myosin light chain 11)
- MTRNR2L8 (MT-RNR2 like 8 (pseudogene))
- MTRNR2L2 (MT-RNR2 like 2 (pseudogene))
- SH2D3C (SH2 domain containing 3C)
- SCGB1D2 (secretoglobin family 1D member 2)
- KRT15 (keratin 15)
- SLC45A4 (solute carrier family 45 member 4)
- PSMD3 (proteasome 26S subunit, non-ATPase 3)
- MIEN1 (migration and invasion enhancer 1)
- STX16 (syntaxin 16)
- DAPK1 (death associated protein kinase 1)
- DLX1 (distal-less homeobox 1)

Factor: HOXB7 (homeobox B7)
